Organism: Caenorhabditis elegans
Source: Gene Ontology annotations
Aspect: molecular function
Evidence codes: IBA biological aspect of ancestor; IEA electronic annotation

Genes annotated directly (1):
- idi-1: enables, IEA; IBA

GO term: isopentenyl-diphosphate delta-isomerase activity
Catalysis of the reaction: isopentenyl diphosphate = dimethylallyl diphosphate.
Identifier: GO:0004452
Synonyms: isopentenyl-diphosphate D-isomerase activity
Parent terms: is a intramolecular oxidoreductase activity, transposing C=C bonds
